zymogen activation
Candida dubliniensis CD36, Gene Ontology annotations

The proteolytic processing of an inactive enzyme to an active form.

Identifier: GO:0031638
Synonyms: zymogen activation by proteolytic cleavage
Parent terms: is a protein processing
Aspect: biological process
Evidence codes: IEA electronic annotation

Genes annotated directly (1):
- CD36_73550 (proteinase B): acts upstream of or within, IEA
